# ubiquitin conjugating enzyme activity

Organism: Homo sapiens
Source: Harmonizome dataset GO Molecular Function Annotations 2015
Set type: molecular function

Isoenergetic transfer of ubiquitin from one protein to another via the reaction X-ubiquitin + Y -> Y-ubiquitin + X, where both the X-ubiquitin and Y-ubiquitin linkages are thioester bonds between the C-terminal glycine of ubiquitin and a sulfhydryl side group of a cysteine residue. (Gene Ontology, GO_0061631)

Genes (19):
- CDC34 (cell division cycle 34, ubiquitin conjugating enzyme)
- UBE2A (ubiquitin conjugating enzyme E2 A)
- UBE2C (ubiquitin conjugating enzyme E2 C)
- UBE2D1 (ubiquitin conjugating enzyme E2 D1)
- UBE2D2 (ubiquitin conjugating enzyme E2 D2)
- UBE2D3 (ubiquitin conjugating enzyme E2 D3)
- UBE2D4 (ubiquitin conjugating enzyme E2 D4)
- UBE2E1 (ubiquitin conjugating enzyme E2 E1)
- UBE2E2 (ubiquitin conjugating enzyme E2 E2)
- UBE2G1 (ubiquitin conjugating enzyme E2 G1)
- UBE2G2 (ubiquitin conjugating enzyme E2 G2)
- UBE2J1 (ubiquitin conjugating enzyme E2 J1)
- UBE2J2 (ubiquitin conjugating enzyme E2 J2)
- UBE2L3 (ubiquitin conjugating enzyme E2 L3)
- UBE2O (ubiquitin conjugating enzyme E2 O)
- UBE2QL1 (ubiquitin conjugating enzyme E2 QL1)
- UBE2R2 (ubiquitin conjugating enzyme E2 R2)
- UBE2S (ubiquitin conjugating enzyme E2 S)
- UBE2T (ubiquitin conjugating enzyme E2 T)

Link: http://amigo.geneontology.org/amigo/term/GO:0061631
